Organism: Homo sapiens
Source: Human Protein Atlas (part 2 of 2)

Genes, continued:
- BBS5 (Bardet-Biedl syndrome 5): (cell type enhanced, 34.7 nCPM)
- PTPRD: (cell type enhanced, 991.7 nCPM)
- ZNF534: (cell type enhanced, 5.6 nCPM)
- STIMATE: (cell type enhanced, 30.4 nCPM)
- UNC79: (cell type enhanced, 126.6 nCPM)
- ANTXR1: (cell type enhanced, 338.2 nCPM)
- TMT1A: (cell type enhanced, 107.5 nCPM)
- LIN7A: (cell type enhanced, 257.8 nCPM)
- TMEM59L: (cell type enhanced, 37.7 nCPM)
- NIM1K: (cell type enhanced, 70.7 nCPM)
- CAPRIN2: (cell type enhanced, 122.1 nCPM)
- RXRB: (cell type enhanced, 19.2 nCPM)
- NR2F1: (cell type enhanced, 279.9 nCPM)
- PTGES3L: (cell type enhanced, 1.3 nCPM)
- ASPA: (cell type enhanced, 78.2 nCPM)
- LMNTD1: (cell type enhanced, 317.7 nCPM)
- LYNX1: (cell type enhanced, 6.5 nCPM)
- BGLAP: (cell type enhanced, 2.0 nCPM)
- CHST7: (cell type enhanced, 36.2 nCPM)
- FNBP4: (cell type enhanced, 147.9 nCPM)
- ST3GAL6: (cell type enhanced, 721.6 nCPM)
- MAPK11: (cell type enhanced, 14.3 nCPM)
- BTBD17: (cell type enhanced, 28.9 nCPM)
- CCS: (cell type enhanced, 170.0 nCPM)
- LYPD1: (cell type enhanced, 46.7 nCPM)
- EGLN1 (egl-9 family hypoxia inducible factor 1): (cell type enhanced, 69.4 nCPM)
- MSRA: (cell type enhanced, 499.2 nCPM)
- AQP4: (cell type enhanced, 125.9 nCPM)
- SUPT4H1: (cell type enhanced, 12.4 nCPM)
- PCDHA6: (cell type enhanced, 46.4 nCPM)
- AKAP6: (cell type enhanced, 936.6 nCPM)
- SMIM45: (cell type enhanced, 7.9 nCPM)
- MYORG: (cell type enhanced, 25.8 nCPM)
- ADHFE1: (cell type enhanced, 92.2 nCPM)
- HRH3: (cell type enhanced, 4.3 nCPM)
- CSNK1E: (cell type enhanced, 117.2 nCPM)
- CNTFR: (cell type enhanced, 80.2 nCPM)
- NLGN4X: (cell type enhanced, 241.8 nCPM)
- ASCL1: (cell type enhanced, 23.0 nCPM)
- ZNF707: (cell type enhanced, 4.1 nCPM)
- CABLES1: (cell type enhanced, 481.9 nCPM)
- ZNF410: (cell type enhanced, 36.0 nCPM)
- FXYD1: (group enriched, 262.7 nCPM)
- MKRN3: (cell type enhanced, 72.0 nCPM)
- ASAP3: (cell type enhanced, 22.1 nCPM)
- FAN1: (cell type enhanced, 42.0 nCPM)
- ACSBG1: (cell type enhanced, 162.1 nCPM)
- ACOT6: (cell type enhanced, 7.2 nCPM)
- TRAPPC12: (cell type enhanced, 104.9 nCPM)
- ZBTB37: (cell type enhanced, 82.7 nCPM)
- GSDME (gasdermin E): (cell type enhanced, 82.9 nCPM)
- KDM4A: (cell type enhanced, 26.8 nCPM)
- MAP2K6: (cell type enhanced, 652.2 nCPM)
- PRAG1: (cell type enhanced, 41.5 nCPM)
- SLC2A4: (cell type enhanced, 1.3 nCPM)
- TOGARAM2: (cell type enhanced, 433.4 nCPM)
- MGAT4C (MGAT4 family member C): (cell type enhanced, 1075.4 nCPM)
- ZNF229: (cell type enhanced, 14.9 nCPM)
- PCDHB14 (protocadherin beta 14): (group enriched, 11.9 nCPM)
- ADGRL1: (cell type enhanced, 47.4 nCPM)
- ZNF883: (cell type enhanced, 15.9 nCPM)
- NKX2-2: (group enriched, 113.9 nCPM)
- TBCE: (cell type enhanced, 2.4 nCPM)
- DGKZ: (cell type enhanced, 249.8 nCPM)
- BLOC1S5 (biogenesis of lysosomal organelles complex 1 subunit 5): (cell type enhanced, 3.0 nCPM)
- GALNT9: (cell type enhanced, 8.2 nCPM)
- PFDN5: (cell type enhanced, 44.7 nCPM)
- ZGPAT: (cell type enhanced, 7.3 nCPM)
- PCDHGC3: (cell type enhanced, 176.5 nCPM)
- REPS1: (cell type enhanced, 402.6 nCPM)
- INTS3 (integrator complex subunit 3): (cell type enhanced, 58.3 nCPM)
- CORO2B: (cell type enhanced, 112.6 nCPM)
- TSEN34: (cell type enhanced, 7.8 nCPM)
- MRAS: (cell type enhanced, 86.9 nCPM)
- PIK3C2A: (cell type enhanced, 967.2 nCPM)
- COL16A1: (cell type enhanced, 84.3 nCPM)
- ACACA: (cell type enhanced, 168.0 nCPM)
- NUP160: (cell type enhanced, 72.8 nCPM)
- ACVR1C: (cell type enhanced, 115.7 nCPM)
- PREX2: (cell type enhanced, 1909.3 nCPM)
- MSX2: (cell type enhanced, 63.4 nCPM)
- ZNF23: (group enriched, 26.0 nCPM)
- GBP7: (cell type enhanced, 3.9 nCPM)
- TET1: (cell type enhanced, 127.6 nCPM)
- MRPS24: (cell type enhanced, 11.1 nCPM)
- RBAK: (group enriched, 13.7 nCPM)
- GRIA4: (cell type enhanced, 3016.8 nCPM)
- MTSS2 (MTSS I-BAR domain containing 2): (cell type enhanced, 468.7 nCPM)
- CDH4: (cell type enhanced, 322.4 nCPM)
- BOC: (cell type enhanced, 146.4 nCPM)
- KCNN3: (cell type enhanced, 171.9 nCPM)
- SDCCAG8: (cell type enhanced, 244.4 nCPM)
- CACNA1E: (cell type enhanced, 261.9 nCPM)
- FYN: (cell type enhanced, 770.9 nCPM)
- RAB4B: (group enriched, 26.0 nCPM)
- MT3: (cell type enhanced, 516.6 nCPM)
- CEP170 (centrosomal protein 170): (cell type enhanced, 122.6 nCPM)
- ARHGEF26: (group enriched, 389.7 nCPM)
- TTPA: (cell type enhanced, 137.3 nCPM)
- WBP1: (cell type enhanced, 29.1 nCPM)
- TENM2: (cell type enhanced, 873.8 nCPM)
- KBTBD4: (cell type enhanced, 7.7 nCPM)
- GRID1: (cell type enhanced, 597.8 nCPM)
- HAP1: (cell type enhanced, 45.8 nCPM)
- UNC119: (cell type enhanced, 6.8 nCPM)
- ZIC4: (cell type enhanced, 75.3 nCPM)
- LAMA4 (laminin subunit alpha 4): (cell type enhanced, 515.0 nCPM)
- GRIA2: (cell type enhanced, 509.2 nCPM)
- PCDHGB6: (cell type enhanced, 6.6 nCPM)
- TSC22D4: (cell type enhanced, 246.2 nCPM)
- BX664615.2: (cell type enhanced, 2.8 nCPM)
- FUT9 (fucosyltransferase 9): (cell type enhanced, 649.1 nCPM)
- ATP6V1G2: (cell type enhanced, 23.2 nCPM)
- NLGN3: (cell type enhanced, 57.5 nCPM)
- MLYCD: (cell type enhanced, 30.8 nCPM)
- KIF25: (cell type enhanced, 17.5 nCPM)
- BIVM: (group enriched, 58.0 nCPM)
- WDR49 (WD repeat domain 49): (cell type enhanced, 618.4 nCPM)
- FAM184A: (cell type enhanced, 334.5 nCPM)
- PTEN: (cell type enhanced, 129.2 nCPM)
- SLC24A3: (cell type enhanced, 424.2 nCPM)
- CHRD: (cell type enhanced, 12.4 nCPM)
- FTCDNL1 (formiminotransferase cyclodeaminase N-terminal like): (cell type enhanced, 127.8 nCPM)
- ZNF462: (cell type enhanced, 320.8 nCPM)
- ZNF501: (cell type enhanced, 8.5 nCPM)
- STON1: (cell type enhanced, 313.6 nCPM)
- MSH5: (cell type enhanced, 10.3 nCPM)
- UST: (cell type enhanced, 526.4 nCPM)
- LFNG: (cell type enhanced, 51.7 nCPM)
- SOX1: (cell type enhanced, 1.1 nCPM)
- SRPX: (cell type enhanced, 182.5 nCPM)
- FMN2: (cell type enhanced, 1387.5 nCPM)
- MISP3: (cell type enhanced, 8.0 nCPM)
- FSTL5 (follistatin like 5): (cell type enhanced, 660.9 nCPM)
- TAFA5: (cell type enhanced, 127.0 nCPM)
- PAPLN: (cell type enhanced, 59.1 nCPM)
- BMERB1: (cell type enhanced, 69.0 nCPM)
- GPR173: (cell type enhanced, 90.9 nCPM)
- CTXND1: (cell type enhanced, 195.2 nCPM)
- GNG10: (cell type enhanced, 13.3 nCPM)
- LRRC8A: (cell type enhanced, 230.8 nCPM)
- ERCC5: (group enriched, 39.3 nCPM)
- CACNB2: (cell type enhanced, 1424.3 nCPM)
- TOPORS: (cell type enhanced, 23.2 nCPM)
- PLXNB3: (cell type enhanced, 25.6 nCPM)
- CTNND2: (cell type enhanced, 3618.1 nCPM)
- DNAJC28: (cell type enhanced, 5.5 nCPM)
- GET4: (group enriched, 19.4 nCPM)
- PDZD9 (PDZ domain containing 9): (cell type enhanced, 4.0 nCPM)
- S100B: (cell type enhanced, 670.9 nCPM)
- ZNF844: (cell type enhanced, 22.2 nCPM)
- RSPO4 (R-spondin 4): (cell type enhanced, 14.9 nCPM)
- KYAT1 (kynurenine aminotransferase 1): (cell type enhanced, 54.8 nCPM)
- COL23A1: (cell type enhanced, 310.2 nCPM)
- CD59: (cell type enhanced, 83.2 nCPM)
- SAMD1: (cell type enhanced, 12.1 nCPM)
- GYS2: (cell type enhanced, 2.2 nCPM)
- HDAC8: (cell type enhanced, 193.0 nCPM)
- ENSG00000283809: (cell type enhanced, 1.8 nCPM)
- CHMP4A: (group enriched, 11.3 nCPM)
- FAM171A1: (cell type enhanced, 251.9 nCPM)
- CFP: (cell type enhanced, 1.7 nCPM)
- DENND11: (cell type enhanced, 47.1 nCPM)
- PIK3R2: (group enriched, 10.7 nCPM)
- EEFSEC: (cell type enhanced, 51.0 nCPM)
- S1PR1: (cell type enhanced, 71.3 nCPM)
- ZNF780B: (cell type enhanced, 73.6 nCPM)
- TMEM217: (cell type enhanced, 5.4 nCPM)
- CADM3: (cell type enhanced, 58.1 nCPM)
- RIGI: (cell type enhanced, 34.6 nCPM)
- SERTAD4: (cell type enhanced, 5.3 nCPM)
- CADM4: (cell type enhanced, 51.6 nCPM)
- IRF9: (cell type enhanced, 22.3 nCPM)
- MMD2: (cell type enhanced, 138.9 nCPM)
- MSTN: (cell type enhanced, 5.8 nCPM)
- CLN5: (cell type enhanced, 5.2 nCPM)
- CDH10 (cadherin 10): (cell type enhanced, 829.3 nCPM)
- LAMP5: (cell type enhanced, 92.0 nCPM)
- ZNF251: (cell type enhanced, 55.1 nCPM)
- TREX1: (cell type enhanced, 9.2 nCPM)
- SGPP1: (cell type enhanced, 53.3 nCPM)
- ARL17A: (cell type enhanced, 22.9 nCPM)
- CLK2: (cell type enhanced, 18.8 nCPM)
- MLLT6: (cell type enhanced, 37.5 nCPM)
- GORASP1: (cell type enhanced, 78.0 nCPM)
- AMACR: (cell type enhanced, 14.3 nCPM)
- LRP4: (cell type enhanced, 110.8 nCPM)
- SMO: (cell type enhanced, 41.9 nCPM)
- RAD50: (group enriched, 99.0 nCPM)
- NTRK2: (cell type enhanced, 364.4 nCPM)
- SCN11A: (cell type enhanced, 48.9 nCPM)
- ZIC1: (cell type enhanced, 619.8 nCPM)
- MASP1: (cell type enhanced, 25.8 nCPM)
- POU3F1: (cell type enhanced, 31.6 nCPM)
- OGFOD2: (cell type enhanced, 5.1 nCPM)
- SMCR8 (SMCR8-C9orf72 complex subunit): (cell type enhanced, 3.5 nCPM)
- GAREM2: (cell type enhanced, 39.9 nCPM)
- ADAMTSL1 (ADAMTS like 1): (cell type enriched, 3894.9 nCPM)
- KLKB1: (cell type enhanced, 35.6 nCPM)
- ZNF436: (cell type enhanced, 8.8 nCPM)
- GP1BB: (cell type enhanced, 12.3 nCPM)
- FZD3: (cell type enhanced, 223.5 nCPM)
- BORCS5: (cell type enhanced, 51.0 nCPM)
- MAPK12: (cell type enhanced, 16.3 nCPM)
- ARHGAP20: (cell type enhanced, 131.2 nCPM)
- ZIC5: (group enriched, 39.7 nCPM)
- KCND2: (cell type enhanced, 1841.9 nCPM)
- ARPP21: (cell type enhanced, 178.6 nCPM)
- CHST1 (carbohydrate sulfotransferase 1): (cell type enhanced, 22.7 nCPM)
- MRPS12: (cell type enhanced, 5.2 nCPM)
- TUBB2B: (cell type enhanced, 372.8 nCPM)
- VARS2: (cell type enhanced, 10.7 nCPM)
- GBGT1: (cell type enhanced, 3.9 nCPM)
- RAPGEF6: (cell type enhanced, 146.5 nCPM)
- ADGRL3 (adhesion G protein-coupled receptor L3): (cell type enhanced, 4935.9 nCPM)
- RGS11: (cell type enhanced, 52.4 nCPM)
- ABI2: (cell type enhanced, 466.3 nCPM)
- LRP6: (cell type enhanced, 96.5 nCPM)
- FGF2: (cell type enhanced, 177.9 nCPM)
- DLGAP2 (DLG associated protein 2): (group enriched, 277.3 nCPM)
- CTRL: (cell type enhanced, 6.5 nCPM)
- CEP63: (cell type enhanced, 65.5 nCPM)
- PTN: (cell type enhanced, 1067.9 nCPM)
- C1QTNF4: (cell type enhanced, 20.3 nCPM)
- PTGR2: (cell type enhanced, 22.2 nCPM)
- FKBP2: (cell type enhanced, 30.4 nCPM)
- KCTD11: (cell type enhanced, 1.9 nCPM)
- LRRC4B: (cell type enhanced, 34.6 nCPM)
- CHST10: (cell type enhanced, 18.9 nCPM)
- COQ8A: (cell type enhanced, 23.5 nCPM)
- DIABLO: (cell type enhanced, 14.4 nCPM)
- NDRG4: (cell type enhanced, 254.6 nCPM)
- ATP1A2: (cell type enhanced, 895.8 nCPM)
- ZNF8: (group enriched, 11.3 nCPM)
- CBY3: (cell type enhanced, 2.4 nCPM)
- GABRG1: (cell type enhanced, 275.5 nCPM)
- CERS1: (cell type enhanced, 206.4 nCPM)
- ITCH: (cell type enhanced, 133.0 nCPM)
- MYO19: (cell type enhanced, 41.1 nCPM)
- ACSS3 (acyl-CoA synthetase short chain family member 3): (cell type enhanced, 212.0 nCPM)
- MSANTD4: (cell type enhanced, 71.2 nCPM)
- AC011043.1: (cell type enhanced, 31.1 nCPM)
- NKAIN4: (cell type enhanced, 84.9 nCPM)
- PCDHGA12: (cell type enhanced, 1.5 nCPM)
- IQCK: (cell type enhanced, 230.0 nCPM)
- TICAM2: (cell type enhanced, 11.4 nCPM)
- SRGAP1: (cell type enhanced, 633.1 nCPM)
- LIFR: (cell type enhanced, 851.8 nCPM)
- PRKAG1: (cell type enhanced, 34.6 nCPM)
- MED22: (cell type enhanced, 6.0 nCPM)
- NICN1: (group enriched, 3.1 nCPM)
- ROGDI (rogdi atypical leucine zipper): (cell type enhanced, 13.9 nCPM)
- GJA1: (cell type enhanced, 217.1 nCPM)
- TMEM108: (cell type enhanced, 1263.6 nCPM)
- SNED1: (cell type enhanced, 534.2 nCPM)
- C2orf72 (chromosome 2 open reading frame 72): (cell type enhanced, 66.4 nCPM)
- NPHP3: (group enriched, 97.5 nCPM)
- PCDHA5 (protocadherin alpha 5): (cell type enhanced, 3.7 nCPM)
- PRSS50: (cell type enhanced, 1.2 nCPM)
- FAM167A: (cell type enhanced, 43.3 nCPM)
- MDC1: (cell type enhanced, 19.8 nCPM)
- NPFFR1: (cell type enhanced, 54.8 nCPM)
- WASF3: (cell type enhanced, 408.3 nCPM)
- VIT (vitrin): (cell type enhanced, 145.3 nCPM)
- SOX5: (cell type enhanced, 2542.8 nCPM)
- ZKSCAN7: (cell type enhanced, 11.6 nCPM)
- KIAA1755: (cell type enhanced, 131.8 nCPM)
- SPRY4: (cell type enhanced, 35.4 nCPM)
- FIBIN: (cell type enhanced, 21.9 nCPM)
- TNFRSF6B: (cell type enhanced, 4.8 nCPM)
- CTDNEP1: (cell type enhanced, 22.1 nCPM)
- LONRF1 (LON peptidase N-terminal domain and ring finger 1): (cell type enhanced, 97.0 nCPM)
- PRR3: (cell type enhanced, 25.3 nCPM)
- SMN2 (survival of motor neuron 2, centromeric): (cell type enhanced, 12.0 nCPM)
- DDR1: (cell type enhanced, 29.4 nCPM)
- LGI4: (cell type enhanced, 304.7 nCPM)
- CYP2J2 (cytochrome P450 family 2 subfamily J member 2): (cell type enhanced, 146.0 nCPM)
- BMPR1B: (cell type enhanced, 1242.3 nCPM)
- NPIPB3: (cell type enhanced, 3.8 nCPM)
- HERC3 (HECT and RLD domain containing E3 ubiquitin protein ligase 3): (cell type enhanced, 48.1 nCPM)
- TSNAX: (group enriched, 36.6 nCPM)
- MOAP1: (cell type enhanced, 18.5 nCPM)
- DCLK2: (cell type enhanced, 843.0 nCPM)
- ELOVL2: (cell type enhanced, 278.5 nCPM)
- CACHD1 (cache domain containing 1): (cell type enhanced, 601.9 nCPM)
- LUC7L2: (cell type enhanced, 247.7 nCPM)
- CDRT4: (cell type enhanced, 44.2 nCPM)
- ACSL6: (cell type enhanced, 3.5 nCPM)
- TMEM200C: (cell type enhanced, 14.6 nCPM)
- USP49: (cell type enhanced, 31.4 nCPM)
- MANSC1: (cell type enhanced, 10.3 nCPM)
- CTSO: (cell type enhanced, 27.3 nCPM)
- MICALL2: (cell type enhanced, 158.0 nCPM)
- CRELD1: (cell type enhanced, 39.4 nCPM)
- LY6G5B: (group enriched, 8.0 nCPM)
- ENSG00000251357: (cell type enhanced, 2.6 nCPM)
- EIF4A1: (cell type enhanced, 50.2 nCPM)
- NCKAP5: (cell type enhanced, 1712.5 nCPM)
- PDLIM3: (cell type enhanced, 407.8 nCPM)
- ATAT1: (cell type enhanced, 22.2 nCPM)
- CDH24: (cell type enhanced, 12.7 nCPM)
- ABR (ABR activator of RhoGEF and GTPase): (cell type enhanced, 146.8 nCPM)
- PCDHGA7: (cell type enhanced, 1.8 nCPM)
- MLC1: (cell type enhanced, 154.6 nCPM)
- ZNF112: (cell type enhanced, 19.3 nCPM)
- TAS2R14: (cell type enhanced, 1.5 nCPM)
- HES5: (group enriched, 67.9 nCPM)
- ALDH1A1: (cell type enhanced, 1199.3 nCPM)
- MAPT: (group enriched, 241.1 nCPM)
- SHISAL2A: (cell type enhanced, 24.9 nCPM)
- HERC2 (HECT and RLD domain containing E3 ubiquitin protein ligase 2): (cell type enhanced, 136.3 nCPM)
- RTN4R: (cell type enhanced, 9.9 nCPM)
- HHIPL1 (HHIP like 1): (cell type enhanced, 21.0 nCPM)
- NLGN2 (neuroligin 2): (group enriched, 34.7 nCPM)
- LRP2BP: (cell type enhanced, 103.8 nCPM)
- IFT80 (intraflagellar transport 80): (cell type enhanced, 68.2 nCPM)
- MRM2: (cell type enhanced, 7.4 nCPM)
- LRP1B: (cell type enhanced, 4281.2 nCPM)
- SCG3 (secretogranin III): (cell type enhanced, 311.5 nCPM)
- PHKG1: (group enriched, 149.2 nCPM)
- COG5: (cell type enhanced, 182.8 nCPM)
- CNTN1: (cell type enhanced, 514.8 nCPM)
- GTF2H4: (cell type enhanced, 6.7 nCPM)
- PIRT: (group enriched, 22.0 nCPM)
- SLC30A10 (solute carrier family 30 member 10): (cell type enhanced, 133.3 nCPM)
- TMEM240 (transmembrane protein 240): (cell type enhanced, 19.2 nCPM)
- BCAP29: (cell type enhanced, 60.7 nCPM)
- COL5A3: (cell type enhanced, 148.2 nCPM)
- SURF4: (cell type enhanced, 28.6 nCPM)
- MEGF9: (cell type enhanced, 546.9 nCPM)
- LAT: (cell type enhanced, 5.0 nCPM)
- PCDHGA3 (protocadherin gamma subfamily A, 3): (cell type enhanced, 2.4 nCPM)
- TCF7L1: (cell type enhanced, 251.8 nCPM)
- THTPA: (cell type enhanced, 10.0 nCPM)
- SLC6A1: (cell type enhanced, 212.0 nCPM)
- PHYHD1: (cell type enhanced, 74.9 nCPM)
- GABBR1: (cell type enhanced, 307.7 nCPM)
- PLCH1: (cell type enhanced, 449.3 nCPM)
- FRMPD2 (FERM and PDZ domain containing 2): (cell type enhanced, 130.1 nCPM)
- RHOJ: (cell type enhanced, 327.9 nCPM)
- ZBTB4: (cell type enhanced, 50.9 nCPM)
- NAALAD2: (cell type enhanced, 37.7 nCPM)
- MAML1: (cell type enhanced, 22.7 nCPM)
- PIGW: (cell type enhanced, 2.8 nCPM)
- SLC29A2: (cell type enhanced, 42.8 nCPM)
- ARHGAP23: (cell type enhanced, 26.0 nCPM)
- ARHGAP17: (cell type enhanced, 47.4 nCPM)
- FGF14: (cell type enhanced, 4868.1 nCPM)
- SPICE1: (cell type enhanced, 43.5 nCPM)
- VAMP2: (cell type enhanced, 90.3 nCPM)
- CACNB1: (cell type enhanced, 26.4 nCPM)
- CDK3: (cell type enhanced, 5.9 nCPM)
- ETNPPL: (cell type enhanced, 175.7 nCPM)
- PURG: (cell type enhanced, 69.8 nCPM)
- KCNIP1: (cell type enhanced, 190.3 nCPM)
- L3MBTL1: (cell type enhanced, 24.0 nCPM)
- SPATC1L: (cell type enhanced, 4.0 nCPM)
- PRIMA1: (cell type enhanced, 18.0 nCPM)
- PDGFRB: (cell type enhanced, 139.0 nCPM)
- ZNF441: (cell type enhanced, 36.9 nCPM)
- TBC1D30: (cell type enhanced, 18.3 nCPM)
- UCN: (cell type enhanced, 5.8 nCPM)
- WFDC1: (cell type enhanced, 121.4 nCPM)
- MMP11: (cell type enhanced, 1.2 nCPM)
- ADCYAP1R1: (cell type enhanced, 20.4 nCPM)
- PLEKHH2: (cell type enhanced, 529.3 nCPM)
- ZNF443: (cell type enhanced, 2.8 nCPM)
- AC145212.1: (group enriched, 90.4 nCPM)
- GABRA2: (cell type enhanced, 1024.6 nCPM)
- RBMS3: (cell type enhanced, 645.6 nCPM)
- ST6GALNAC6: (cell type enhanced, 15.2 nCPM)
- KCNN2: (cell type enhanced, 497.6 nCPM)
- SLC33A1: (cell type enhanced, 32.5 nCPM)
- ENSG00000268163: (cell type enhanced, 64.7 nCPM)
- SLC25A32: (cell type enhanced, 28.4 nCPM)
- NFATC4: (group enriched, 39.5 nCPM)
- PAQR6: (cell type enhanced, 49.7 nCPM)
- TAP1: (cell type enhanced, 8.3 nCPM)
- WDR17: (cell type enhanced, 231.9 nCPM)
- TRIM9: (cell type enhanced, 492.8 nCPM)
- SHCBP1: (cell type enhanced, 51.2 nCPM)
- ENSG00000259066: (cell type enhanced, 5.1 nCPM)
- PALS2 (protein associated with LIN7 2, MAGUK p55 family member): (cell type enhanced, 677.8 nCPM)
- PCDH9: (cell type enhanced, 9746.2 nCPM)
- MSI1: (cell type enhanced, 45.0 nCPM)
- ABCB6: (group enriched, 11.0 nCPM)
- PYCR2 (pyrroline-5-carboxylate reductase 2): (cell type enhanced, 24.3 nCPM)
- CRB2: (cell type enhanced, 74.5 nCPM)
- JPH4: (cell type enhanced, 122.6 nCPM)
- CDIP1 (cell death inducing p53 target 1): (cell type enhanced, 33.5 nCPM)
- ARNT2: (cell type enhanced, 254.0 nCPM)
- DCAF15: (cell type enhanced, 15.4 nCPM)
- ZNF222: (cell type enhanced, 3.6 nCPM)
- FAM220A: (cell type enhanced, 1.9 nCPM)
- ADAMTSL3: (cell type enhanced, 450.7 nCPM)
- MPPED1: (cell type enhanced, 18.0 nCPM)
- PEX26: (cell type enhanced, 15.0 nCPM)
- ADCY2: (cell type enhanced, 1176.4 nCPM)
- SCLY: (group enriched, 25.8 nCPM)
- HTD2: (group enriched, 10.9 nCPM)
- LCAT: (group enriched, 306.4 nCPM)
- PMF1: (cell type enhanced, 28.0 nCPM)
- PPP1R1B: (cell type enhanced, 131.2 nCPM)
- GLI1 (GLI family zinc finger 1): (group enriched, 38.0 nCPM)
- SERF1A: (cell type enhanced, 2.2 nCPM)
- SPECC1L: (group enriched, 263.8 nCPM)
- ORAI1 (ORAI calcium release-activated calcium modulator 1): (cell type enhanced, 2.4 nCPM)
- BCL2L14: (cell type enhanced, 38.5 nCPM)
- SNX14: (cell type enhanced, 135.5 nCPM)
- LRRC3B: (cell type enhanced, 75.5 nCPM)
- CLN3: (cell type enhanced, 12.6 nCPM)
- EN2: (cell type enhanced, 6.8 nCPM)
- MCRIP1: (cell type enhanced, 22.6 nCPM)
- NTRK3: (cell type enhanced, 667.1 nCPM)
- PTCH1: (cell type enhanced, 406.1 nCPM)
- ZNF354A: (cell type enhanced, 23.8 nCPM)
- IL11RA: (cell type enhanced, 22.8 nCPM)
- CHD4: (cell type enhanced, 74.8 nCPM)
- LENG8: (cell type enhanced, 79.2 nCPM)
- ZNF10: (cell type enhanced, 62.9 nCPM)
- PITPNC1: (cell type enhanced, 1275.9 nCPM)
- EPOP: (cell type enhanced, 1.4 nCPM)
- GASK1B: (cell type enhanced, 116.0 nCPM)
- SYT11 (synaptotagmin 11): (cell type enhanced, 132.3 nCPM)
- SDHA: (cell type enhanced, 35.4 nCPM)
- LGR6: (group enriched, 259.5 nCPM)
- TOP3A (DNA topoisomerase III alpha): (cell type enhanced, 16.2 nCPM)
- ZSCAN23: (cell type enhanced, 25.2 nCPM)
- FGFR2: (cell type enhanced, 1332.0 nCPM)
- ALG9: (cell type enhanced, 26.3 nCPM)
- LRCH4: (cell type enhanced, 13.3 nCPM)
- SULT1A3: (cell type enhanced, 3.3 nCPM)
- NSMF: (cell type enhanced, 77.0 nCPM)
- TPD52L2: (cell type enhanced, 36.2 nCPM)
- MARVELD1: (cell type enhanced, 50.8 nCPM)
- PRRT2: (cell type enhanced, 63.6 nCPM)
- NME2: (cell type enhanced, 20.3 nCPM)
- DAO: (group enriched, 132.8 nCPM)
- MERTK (MER proto-oncogene, tyrosine kinase): (cell type enhanced, 193.1 nCPM)
- CATSPERQ: (cell type enhanced, 1.7 nCPM)
- KIAA1549L: (cell type enhanced, 278.0 nCPM)
- ZNF423: (cell type enhanced, 112.6 nCPM)
- ITPKB: (cell type enhanced, 212.0 nCPM)
- ALDH1L1: (cell type enhanced, 262.8 nCPM)
- SORCS2: (cell type enhanced, 184.2 nCPM)
- NOP2: (cell type enhanced, 8.7 nCPM)
- PRSS53: (cell type enhanced, 2.4 nCPM)
- GLI2 (GLI family zinc finger 2): (cell type enhanced, 188.4 nCPM)
- ZNF395: (cell type enhanced, 84.2 nCPM)
- ROBO3: (cell type enhanced, 117.8 nCPM)
- SMAD9: (cell type enhanced, 206.5 nCPM)
- TOMM6: (group enriched, 26.0 nCPM)
- METRNL: (cell type enhanced, 26.5 nCPM)
- KLF15: (cell type enhanced, 51.9 nCPM)
- C6orf47: (cell type enhanced, 8.3 nCPM)
- BMP7: (cell type enhanced, 73.9 nCPM)
- ITPK1: (cell type enhanced, 162.8 nCPM)
- TNKS: (cell type enhanced, 255.4 nCPM)
- AKNAD1: (cell type enhanced, 62.2 nCPM)
- FGFR3: (cell type enhanced, 251.5 nCPM)
- ADAM22: (cell type enhanced, 488.3 nCPM)
- ANO8 (anoctamin 8): (cell type enhanced, 43.3 nCPM)
- IPO4: (cell type enhanced, 2.0 nCPM)
- BAALC: (cell type enhanced, 407.4 nCPM)
- DHPS: (cell type enhanced, 19.1 nCPM)
- GET1: (cell type enhanced, 28.0 nCPM)
- PCYT1B (phosphate cytidylyltransferase 1B, choline): (cell type enhanced, 48.3 nCPM)
- SLC37A4: (cell type enhanced, 5.1 nCPM)
- CEP85L: (cell type enhanced, 619.2 nCPM)
- ANKDD1A: (cell type enhanced, 414.7 nCPM)
- TMOD2: (cell type enhanced, 170.6 nCPM)
- PCDHGB7: (cell type enhanced, 2.5 nCPM)
- RPH3A: (cell type enhanced, 88.0 nCPM)
- GDF10: (cell type enhanced, 44.7 nCPM)
- PCDHGA5: (cell type enhanced, 6.4 nCPM)
- LSS: (cell type enhanced, 59.2 nCPM)
- SLC4A4: (cell type enhanced, 4233.7 nCPM)
- PRKN: (cell type enhanced, 1152.0 nCPM)
- ZIC2: (cell type enhanced, 82.8 nCPM)
- DLL1 (delta like canonical Notch ligand 1): (cell type enhanced, 23.8 nCPM)
- C3orf70: (cell type enhanced, 102.9 nCPM)
- GPM6A: (cell type enhanced, 5062.5 nCPM)
- TMEM255A (transmembrane protein 255A): (cell type enhanced, 16.6 nCPM)
- VXN: (cell type enhanced, 7.7 nCPM)
- CCDC144A: (cell type enhanced, 43.8 nCPM)
- KCNE5: (cell type enhanced, 13.4 nCPM)
- SLC29A4: (cell type enhanced, 52.4 nCPM)
- PRKACA: (cell type enhanced, 25.2 nCPM)
- PHF21B: (cell type enhanced, 306.5 nCPM)
- BDH1 (3-hydroxybutyrate dehydrogenase 1): (cell type enhanced, 42.8 nCPM)
- JAKMIP2: (cell type enhanced, 199.8 nCPM)
- B3GAT1: (cell type enhanced, 51.7 nCPM)
- HAUS3: (cell type enhanced, 3.7 nCPM)
- NPIPA7: (cell type enhanced, 1.1 nCPM)
- SLC39A11: (cell type enhanced, 474.9 nCPM)
- ARHGAP21: (cell type enhanced, 573.7 nCPM)
- TNIK: (cell type enhanced, 1728.5 nCPM)
- KCNQ2: (cell type enhanced, 22.5 nCPM)
- SLC27A1: (cell type enhanced, 163.1 nCPM)
- CHL1: (cell type enhanced, 1191.4 nCPM)
- ST3GAL3 (ST3 beta-galactoside alpha-2,3-sialyltransferase 3): (group enriched, 92.7 nCPM)
- CADM2: (cell type enhanced, 3799.8 nCPM)
- APBA2: (cell type enhanced, 163.9 nCPM)
- C1orf226: (cell type enhanced, 26.7 nCPM)
- TSBP1: (cell type enhanced, 19.6 nCPM)
- NAV1 (neuron navigator 1): (cell type enhanced, 409.9 nCPM)
- TRIB2 (tribbles pseudokinase 2): (cell type enhanced, 229.8 nCPM)
- RABGEF1: (group enriched, 177.2 nCPM)
- PDLIM2: (cell type enhanced, 17.2 nCPM)
- WDR11: (cell type enhanced, 211.6 nCPM)
- FAIM2: (cell type enhanced, 56.5 nCPM)
- ZNF852: (cell type enhanced, 14.5 nCPM)
- RASA4: (cell type enhanced, 17.9 nCPM)
- SOBP: (cell type enhanced, 460.5 nCPM)
- ZNF816: (cell type enhanced, 1.7 nCPM)
- SATL1: (cell type enhanced, 16.3 nCPM)
- UCK2: (cell type enhanced, 160.7 nCPM)
- GPR37L1: (cell type enhanced, 209.8 nCPM)
- ZNF404: (cell type enhanced, 27.0 nCPM)
- KCNA2: (cell type enhanced, 29.4 nCPM)
- EDC4: (cell type enhanced, 10.4 nCPM)
- TRPS1: (cell type enhanced, 1533.6 nCPM)
- RASA3: (cell type enhanced, 49.4 nCPM)
- FJX1: (cell type enhanced, 39.3 nCPM)
- BBS2: (cell type enhanced, 288.9 nCPM)
- TSPAN7: (cell type enhanced, 196.8 nCPM)
- SEC14L2: (cell type enhanced, 47.1 nCPM)
- PODNL1: (cell type enhanced, 1.5 nCPM)
- KITLG: (cell type enhanced, 155.4 nCPM)
- NLGN4Y: (cell type enhanced, 436.7 nCPM)
- SNCAIP: (cell type enhanced, 151.9 nCPM)
- DPP6: (cell type enhanced, 2537.6 nCPM)
- RAVER2: (cell type enhanced, 141.4 nCPM)
- MTMR10: (cell type enhanced, 88.9 nCPM)
- GBX2: (cell type enhanced, 4.1 nCPM)
- SGPL1: (cell type enhanced, 38.2 nCPM)
- ACAD11: (cell type enhanced, 90.0 nCPM)
- OTUD7A: (cell type enhanced, 228.7 nCPM)
- PLA2G4C (phospholipase A2 group IVC): (cell type enhanced, 176.4 nCPM)
- KRABD4: (cell type enhanced, 91.9 nCPM)
- KIAA0408: (cell type enhanced, 29.4 nCPM)
- NUDT3: (cell type enhanced, 217.8 nCPM)
- RNF43: (cell type enhanced, 89.7 nCPM)
- DCAF11: (cell type enhanced, 14.0 nCPM)
- GNAO1: (cell type enhanced, 458.2 nCPM)
- KCTD7 (potassium channel tetramerization domain containing 7): (cell type enhanced, 22.7 nCPM)
- SRSF6: (cell type enhanced, 89.6 nCPM)
- NAPEPLD (N-acyl phosphatidylethanolamine phospholipase D): (cell type enhanced, 90.6 nCPM)
- VPS52: (cell type enhanced, 26.6 nCPM)
- FAM180B: (cell type enhanced, 1.2 nCPM)
- PIGS (phosphatidylinositol glycan anchor biosynthesis class S): (cell type enhanced, 17.4 nCPM)
- ERAS: (cell type enhanced, 1.5 nCPM)
- SLC52A2: (cell type enhanced, 6.2 nCPM)
- FAM47E: (cell type enhanced, 17.5 nCPM)
- ATP1B2: (group enriched, 262.5 nCPM)
- PIK3C2B: (cell type enhanced, 108.1 nCPM)
- TM6SF2: (cell type enhanced, 1.5 nCPM)
- PCDHGA9: (cell type enhanced, 1.4 nCPM)
- VPS33A: (group enriched, 15.8 nCPM)
- NCOA1: (cell type enhanced, 1220.4 nCPM)
- NRL (neural retina leucine zipper): (cell type enhanced, 9.3 nCPM)
- RGCC (regulator of cell cycle): (cell type enhanced, 482.7 nCPM)
- SULT1A1: (cell type enhanced, 24.1 nCPM)
- SH3BGR: (cell type enhanced, 15.3 nCPM)
- ARHGEF28: (cell type enhanced, 549.8 nCPM)
- CAMK4: (cell type enhanced, 274.6 nCPM)
- POLR3E: (cell type enhanced, 21.0 nCPM)
- FRRS1L: (cell type enhanced, 78.6 nCPM)
- EIF3C: (cell type enhanced, 14.3 nCPM)
- PTPRCAP (protein tyrosine phosphatase receptor type C associated protein): (cell type enhanced, 5.0 nCPM)
- FIGN: (cell type enhanced, 571.0 nCPM)
- ZNF197: (cell type enhanced, 67.1 nCPM)
- ADAM33: (cell type enhanced, 63.4 nCPM)
- SLC7A11: (cell type enhanced, 341.2 nCPM)
- TAGLN3: (cell type enhanced, 94.2 nCPM)
- OTUD1: (cell type enhanced, 4.9 nCPM)
- CACNA1C: (cell type enhanced, 163.4 nCPM)
- PPP1R3B: (cell type enhanced, 6.5 nCPM)
- ADGRB3: (cell type enhanced, 3658.5 nCPM)
- OLFM1: (cell type enhanced, 69.3 nCPM)
- FNTB: (cell type enhanced, 51.5 nCPM)
- MED20: (cell type enhanced, 4.1 nCPM)
- MBOAT2 (membrane bound glycerophospholipid O-acyltransferase 2): (cell type enhanced, 486.0 nCPM)
- SLC35F1: (cell type enhanced, 759.8 nCPM)
- HSPB2: (cell type enhanced, 6.1 nCPM)
- CALCRL: (cell type enhanced, 332.9 nCPM)
- ALDOA: (cell type enhanced, 100.2 nCPM)
- AXIN2: (cell type enhanced, 34.3 nCPM)
- ATP13A4: (cell type enhanced, 319.3 nCPM)
- PAX3 (paired box 3): (group enriched, 663.4 nCPM)
- HS6ST3: (cell type enhanced, 1233.3 nCPM)
- CSDC2 (cold shock domain containing C2): (cell type enhanced, 64.7 nCPM)
- MEF2B (myocyte enhancer factor 2B): (cell type enhanced, 12.5 nCPM)
- RNF182: (cell type enhanced, 232.2 nCPM)
- TRPC4: (cell type enhanced, 78.8 nCPM)
- SHISA4 (shisa family member 4): (cell type enhanced, 36.3 nCPM)
- ARHGAP8: (cell type enhanced, 12.7 nCPM)
- CARMIL1: (cell type enhanced, 1307.7 nCPM)

Gene class: Elevated expression in Bergmann glia (cell type)
